metal
Homo sapiens, Harmonizome dataset GeneRIF Biological Term Annotations

Set type: biological term
Association: gene-biological term associations from literature-supported statements describing functions of genes
Measurement: association by literature curation

Genes (139):
ABCB1 ADI1 ADRA1A ALPP ANG ANTXR2 APEX1 APP ARG1 ASIC1 ATOX1 ATP7A ATP7B ATXN3 B2M BSG CA2 CALM1 CCS CDK2 CFTR CHMP2B CIB1 CISD1 CLN6
CNNM4 COPS5 CRYAA CRYAB CTH CTSD ERCC6 FECH FEN1 FTH1 G6PD GNG2 GUCA1A GUCY2D HAMP HDAC8 HFE HPX HSF1 HSPA4 HSPA5 HVCN1 IFNG IL1A IL1B
IL2 IL6 ITGA1 ITGA2 ITGA3 ITGA4 ITGAL ITGAM ITGAV ITGB1 ITGB2 ITGB3 ITGB7 KIF5B KLK8 LY96 MC1R MC4R METAP1 METAP2 MMP3 MMP9 MT1A MT1B MT1E
MT1F MT1G MT1H MT1L MT2A MT3 MTF1 MYB NDFIP1 PARK7 PARN PCBP1 PCBP2 PDE4D PDE5A PHF2 PHLPP1 PHLPP2 PLSCR1 PPBP PPBPP1 PPM1K PPP2CA PRNP PRRC2C
PSMD7 PTPA PTPN11 RAB6A RBM39 RNASE3 RNASEH1 ROCK1 RTN1 SCO1 SCO2 SLBP SLC11A2 SLC30A3 SLC31A1 SLC39A14 SLC39A8 SLC40A1 SNCA SNCB SOD1 SOD2 SP3 SPP1 TF
TFRC TIMM50 TLR4 TNF TOP1MT TOP2A TOP2B TP53 TRPM2 TRPV6 TXNRD1 TXNRD2 UGCG VPS29
